Organism: Mus musculus
Source: UniBind robust binding sites (part 4 of 4)
Method: ChIP-seq peaks with a well-placed motif match, within 1000 bases of a transcription start site; from most of the collection's experiments

Genes with a site, most supported first, continued:
Psmb2, Zmym4, Zmym6, Gjb3, Phc2, Zfp362, Ak2, Fndc5, Yars1, S100pbp, ENSMUSG00000087575, Rbbp4, Zbtb8os, Tmem234, Eif3i, Ptp4a2, ENSMUSG00000073753, Nkain1, Mecr, Gmeb1, ENSMUSG00000077323, Gm28872, Snora16a, Snhg12, ENSMUSG00000105911,
Trnau1ap, Med18, Sesn2, Ptafr, Eya3, Ppp1r8, Fam76a, Wasf2, Map3k6, Sytl1, Tmem222, Slc9a1, Mir5122, Gpatch3, Zdhhc18, Arid1a, Rps6ka1, ENSMUSG00000085009, Cd52, Sh3bgrl3, Cep85, Extl1, Aunip, Man1c1, Ldlrap1,
Tmem50a, Syf2, ENSMUSG00000085002, Srrm1, Rcan3, Fuca1, Hmgcl, Eloa, ENSMUSG00000059291, Zfp46, Luzp1, Kdm1a, Ephb2, Cdc42, ENSMUSG00000085823, Ddost, ENSMUSG00000083326, Camk2n1, Pla2g2e, ENSMUSG00000092909, Gm52956, ENSMUSG00000087943, ENSMUSG00000083404, Mrto4, Emc1,
Ubr4, Iffo2, Arhgef10l, Rcc2, Padi4, 4930515B02Rik, Sdhb, Crocc, Necap2, ENSMUSG00000097620, Fbxo42, Cplane2, Gm13055, Spen, AI507597, Tmem82, Slc25a34, Ddi2, Fhad1os1, Fhad1, Pdpn, Dhrs3, Tnfrsf1b, ENSMUSG00000081179, Zfp933,
Miip, Fv1, Plod1, 2510039O18Rik, Mthfr, Clcn6, Agtrap, Mad2l2, Draxin, Ubiad1, Gm13209, Dffa, Ube4b, Clstn1, Tmem201, ENSMUSG00000084807, Gm13065, Gm13067, Slc2a7, Rere, Park7, Per3, Vamp3, Camta1, Klhl21,
Gm9768, Zbtb48, Espn, Rpl22, Gm13645, ENSMUSG00000090057, Kcnab2, A430005L14Rik, Trp73os, Tnfrsf14, Hes5, Gm20421, Pank4, Pex10, Rer1, Morn1, Gabrd, Gnb1, Slc35e2, Cdk11b, Gm16023, Tmem240, 1500002C15Rik, Mrpl20, Ccnl2,
Mxra8, Mxra8os, Ints11, Cptp, Sdf4, B3galt6, Mir429, Mir200b, AW011738, Perm1, Plekhn1, Noc2l, Cdk6, Ankib1, Cyp51, Steap1, Sri, ENSMUSG00000086528, Gm15611, Dmtf1, Gm29755, Sema3e, Gm43519, Cd36, Gm29254,
Ptpn12, Gm42660, Gsap, Gm43215, Fgl2, Kmt2e, Snhg26, ENSMUSG00000095205, Klhl7, ENSMUSG00000086769, Abcb8, Cdk5, Fastk, Agap3, Nub1, Rheb, Galnt11, ENSMUSG00000054116, Insig1, Gm43610, Cnpy1, Rbm33, Lmbr1, ENSMUSG00000097561, Nom1,
Ube3c, Dnajb6, ENSMUSG00000053121, Garem2, 3110082J24Rik, Selenoi, ENSMUSG00000085099, Slc35f6, Mir5625, Ost4, Khk, Tcf23, Slc5a6, Atraid, Gm9924, Mpv17, Krtcap3, AI839979, ENSMUSG00000107015, Gm43809, Ppp1cb, Ctbp1, Maea, Uvssa, Gm43851,
Fam53a, ENSMUSG00000097271, Nsd2, Nicol1, Rnf4, Fam193a, Gm22847, Slc75a1, Htt, Rgs12, Trmt44, Sh3tc1, Afap1, Sorcs2, Grpel1, 2210406O10Rik, Gm25767, Bloc1s4, Gm43701, Mrfap1, Wfs1, Jakmip1, Stx18, Zbtb49, Lyar,
Wdr1, Gm7854, Gm42551, Fgfbp1, Gm42429, Gm42983, Qdpr, Med28, Ncapg, 1600023N17Rik, Adgra3, Gm42460, Gm43015, Dhx15, 9230114K14Rik, C130083M11Rik, Sepsecs, Pi4k2b, Smim20, Gm40304, Tbc1d19, Gm15819, Rell1, Pgm2, Gm43721,
C030018K13Rik, ENSMUSG00000106205, Fam114a1, Mir574, Wdr19, Gm43628, Klb, Gm43311, Ugdh, Smim14, Gm43552, ENSMUSG00000107195, Ube2k, Pds5a, Gm26725, Gm43794, Tmem33, Gm40314, Guf1, ENSMUSG00000107291, Gnpda2, Gm42569, Cnga1, Gm43717, Tec,
Slain2, ENSMUSG00000052154, Ociad1, Rasl11b, Gm42599, Gm6116, Chic2, Kdr, Tmem165, Nmu, Aasdh, Adgrl3, ENSMUSG00000106282, Uba6, Ythdc1, Gm53044, Ugt2b36, Csn3, Rufy3, Grsf1, Mob1b, Gm15682, Gm9958, Ankrd17, Cxcl2,
Mthfd2l, Gm19619, Cdkl2, G3bp2, Uso1, Cxcl9, Cxcl10, ENSMUSG00000060183, Nup54, Scarb2, Fam47e, 2010109A12Rik, Ccni, Ccng2, Cnot6l, Gm42604, Gm33370, Gm33100, Gm43144, Cfap299, Prkg2, Enoph1, Hnrnpdl, Sec31a, Lin54,
ENSMUSG00000088742, Coq2, Wdfy3, ENSMUSG00000106492, Gm15844, Hsd17b13, Hsd17b11, Nudt9, Gm43545, Gbp9, ENSMUSG00000105826, Lrrc8d, Rps15a-ps5, Zfp326, Zfp644, Gm28039, Btbd8, Gfi1, ENSMUSG00000090030, Rpl5, Ccdc18, Tmed5, Gm43083, Pcgf3, Dgkq,
Crlf2, ENSMUSG00000072762, ENSMUSG00000049477, Zfp605, Gm42596, Galnt9, Ep400, Gm15559, Chek2, Hscb, Tpst2, Srrd, Hps4, ENSMUSG00000105735, Crybb3, ENSMUSG00000085713, Sart3, Iscu, Selplg, Gm43336, Usp30, Ung, Acacb, Mmab, Mvk,
Gltp, Mir7028, Hnf1a, Mlec, Triap1, Gatc, Pla2g1b, Sirt4, ENSMUSG00000094377, ENSMUSG00000096243, ENSMUSG00000086849, Rplp0, Suds3, Pebp1, Gm3786, Spring1, Rnft2, Gm30657, ENSMUSG00000107063, Ddx54, Rita1, Oas1g, Naa25, Gm43420, Tmem116,
Erp29, Mapkapk5, Adam1a, Gm42878, Aldh2, Gm42879, Acad12, Gm43571, Gm42866, Sh2b3, ENSMUSG00000104872, Hvcn1, Arpc3, P2rx4, Camkk2, Gm43684, Anapc5, Tmem120b, Mlxip, Gm42907, Diablo, Hcar2, Denr, Hip1r, Vps37b,
ENSMUSG00000106261, Gm43661, Abcb9, Ogfod2, ENSMUSG00000085433, Mphosph9, Mtrfr, Kmt5a, Rilpl2, Gtf2h3, Eif2b1, ENSMUSG00000104932, Bri3bp, Zfp11, Vkorc1l1, Gm43482, Gusb, Kctd7, Ndufa12-ps, Tmem248, Gm6598, Sbds, Tyw1, Rcc1l, B230377A18Rik,
Gtf2ird1, Gm42882, Gm42885, Clip2, Gm42884, Eif4h, ENSMUSG00000072573, Gm43372, Abhd11os, Vps37d, Bcl7b, Gm42731, Ssc4d, Upk3b, Lrwd1, Sh2b2, Gm38082, Cux1, Ift22, Cldn15, Plod3, Znhit1, Trim56, Srrt, Epo,
Gnb2, ENSMUSG00000090873, ENSMUSG00000029720, Fbxo24, Lrch4, Irs3, Agfg2, Pilra, Zfp113, Cops6, Ap4m1, Mcm7, ENSMUSG00000089783, Gm43645, Lamtor4, Trappc14, 6330418K02Rik, Zfp157, A430033K04Rik, Fam20c, Gpr146, C130050O18Rik, Chlsn, Zfand2a, Ints1,
Mad1l1, Eif3b, Chst12, Lfng, Brat1, Amz1, Gna12, ENSMUSG00000093344, Sdk1, Foxk1, Ap5z1, Actb, Zdhhc4, ENSMUSG00000089889, Daglb, Gm42502, Rac1, Cyth3, Aimp2, ENSMUSG00000079109, ENSMUSG00000075569, ENSMUSG00000098039, Bhlha15, Tecpr1, Gm43267,
Kpna7, Atp5mf, Zkscan14, Zkscan5, Zfp655, Cyp3a11, Rnf6, Gm15739, Rpl21, Gtf3a, Lnx2, Polr1d, D5Ertd605e, Slc46a3, Slc7a1, 2210417A02Rik, ENSMUSG00000106674, Gm43598, N4bp2l2, ENSMUSG00000097321, Rfc3, Gm42642, Bet1, Casd1, Pon3,
Pon2, Slc25a13, Gm20619, Sem1, Sdhaf3, Gm26774, Asns, Rpa3, Umad1, Gm45062, Gm8428, Phf14, Tmem168, ENSMUSG00000085264, Met, Capza2, ENSMUSG00000099244, Cttnbp2, Ing3, Cped1, Ndufa5, Asb15, ENSMUSG00000043340, Gm42547, Zfp800,
Arf5, LOC118567373, Garin1b, Gm17172, Flnc, Atp6v1f, Irf5, Tnpo3, Nrf1, ENSMUSG00000104030, Gm37728, Lncpint, 2210408F21Rik, Gm14532, Mkln1, Mkln1os, Slc35b4, Akr1b10, Cald1, Tmem140, Cyren, Wdr91, Cnot4, Stmp1, Mtpn,
Trim24, Zc3hav1, Ubn2, Fmc1, Luc7l2, Tbxas1, Kdm7a, Gm49041, Gm26008, 8030453O22Rik, Adck2, Braf, Agk, Gm38294, Trpv6, Gstk1, Fam131b, Or2r11, Tcaf1, Arhgef5, Gm44731, Ezh2, Pdia4, Zfp786, Zfp398,
Zfp212, Lrrc61, Gm5111, Gm45021, Zfp775, AI854703, Gm7932, Gpnmb, Ccdc126, Pals2, Cycs, 5430402O13Rik, Mir148a, Hnrnpa2b1, Cbx3, Snx10, Skap2, Gm44077, Hottip, ENSMUSG00000099173, ENSMUSG00000099229, Gm44434, Hibadh, Gm24355, Creb5,
9130019P16Rik, Plekha8, Fkbp14, Znrf2, Ggct, Mindy4, Ghrhr, Kbtbd2, ENSMUSG00000108080, Nt5c3, ENSMUSG00000108260, Ppm1k, Lancl2, Vopp1, Abcg2, Herc3, Fam13a, Tigd2, Atoh1, Hpgds, Mad2l1, Il12rb2, Tacstd2, Gm23346, Rpl34-ps1,
Thnsl2, Fabp1, Chmp3, ENSMUSG00000107406, Kdm3a, Mrpl35, St3gal5, Vamp8, Capg, Tmsb10, Reg1, Gm44202, Pole4, Gm17034, Hk2, Pcgf1, Mrpl53, ENSMUSG00000087578, Ino80b, Dctn1, Mthfd2, Gm43890, Mob1a, Dguok, Nagk,
ENSMUSG00000107926, ENSMUSG00000072950, Smyd5, Gm43588, Tprkb, Nat8f1, Snrpg, C87436, Pcbp1, ENSMUSG00000093162, Mxd1, Snrnp27, Gmcl1, Gm44036, Anxa4, Aak1, 2610306M01Rik, Gm44417, Antxr1, Gm44414, Gkn3, ENSMUSG00000108118, Aplf, E230015B07Rik, Gp9,
Gm44423, Rab43, H1f10, Gm5577, ENSMUSG00000106591, Rab7, Rpn1, Gata2, Ruvbl1, Gm44204, Gm44207, Plxna1, Chchd6, Txnrd3, Gm44123, Nup210, Hdac11, Fbln2, ENSMUSG00000097693, 1810044D09Rik, Tmem43, Chchd4, Slc6a6, Nr2c2, Mrps25,
Prickle2, Kbtbd8, ENSMUSG00000085413, Eogt, Gm44065, Tmf1, Arl6ip5, ENSMUSG00000108185, Gm20696, Eif4e3, Gm18422, Gm44044, Rybp, Shq1, Pdzrn3, Crbn, Rpl36-ps12, ENSMUSG00000098674, Gm16433, Edem1, Rad18, Srgap3, Gm44081, Setd5, Gt(ROSA)26Sor,
Brpf1, Gm43935, Ogg1, Gm15492, Jagn1, Brk1, Irak2, Gm43963, Tatdn2, Atg7, Vgll4, Pparg, Raf1, ENSMUSG00000107994, ENSMUSG00000108204, Rho, H1f8, Plxnd1, ENSMUSG00000101878, Washc2, 9530062K07Rik, Marchf8, Gm44957, Alox5, Or13a1,
Rassf4, Cxcl12, Zfp637, Zfp239, ENSMUSG00000042087, ENSMUSG00000093105, Lrtm2, Wnk1, Ninj2, B4galnt3, Ccdc77, Il17ra, Atp6v1e1, Gm4651, ENSMUSG00000108096, Gm44148, Slc6a12, Phc1, Apobec1, C3ar1, Necap1, Clec4a1, Pex5, Phb2, Emg1,
Spsb2, Cdca3, Usp5, Chd4, Nop2, Gapdh, ENSMUSG00000030337, ENSMUSG00000101191, Ndufa9, Ferry3, Ccnd2, Gm43635, Parp11, Tspan9, ENSMUSG00000056771, Itfg2, Fkbp4, Gm10069, Pzp2, Klrb1a, ENSMUSG00000030363, Clec2h, Klrb1c, Klrb1b, Gm44511,
ENSMUSG00000107946, ENSMUSG00000079295, Olr1, Gm43982, Gm17088, Gm17089, Lrp6, ENSMUSG00000108196, Dusp16, Crebl2, Cdkn1b, Hebp1, ENSMUSG00000082691, Gm6728, Atf7ip, Gm44140, Plbd1, Gucy2c, H2aj, ENSMUSG00000105415, Wbp11, BC049715, Ptpro, Eps8, Strap,
Dera, Mgst1, Pyroxd1, Gm7457, C2cd5, Etnk1, 4930579D09Rik, Rassf8, ENSMUSG00000085658, Bhlhe41, Sspn, Fgfr1op2, Ints13, Tm7sf3, Med21, Stk38l, Klhl42, Pthlh, Gm17216, Ipo8, 2610017A05Rik, Mir295, Mir294, Mir291b, Mir293,
Tfpt, Prpf31, Leng1, Gm15929, Tsen34, Mboat7, Rps9, Pira12, Lair1, Leng9, ENSMUSG00000083309, Lilra5, Gm15931, Gm44881, Gp6, Ppp1r12c, Gm15873, Ppp6r1, Gm44878, Tmem150b, Gm24537, Ube2s, Shisa7, Isoc2b, Zfp628,
Zfp524, Fiz1, Gm44973, Zfp784, U2af2, Gm45133, Zfp444, Gm45069, Zfp954, ENSMUSG00000098900, ENSMUSG00000110105, Clcn4, Mir5620, Zfp606, Zscan18, Zfp446, Chmp2a, Nop53, ENSMUSG00000093249, Bicra, Zfp541, Kptn, Dhx34, Gm45409, C5ar2,
Inafm1, Ccdc9, Bbc3, Zc3h4, Slc1a5, Ptgir, Calm3, ENSMUSG00000108807, Ceacam12, ENSMUSG00000109355, Opa3, Fosb, Gm44698, ENSMUSG00000108854, Polr1g, Ppp1r37, Tomm40, Lncob1, Nectin2, Gm16174, Bcl3, Gm44659, Pvr, ENSMUSG00000090075, Zfp112,
Zfp94, ENSMUSG00000118562, Kcnn4, Cadm4, Rps19, Arhgef1, Atp1a3, Zfp574, D930028M14Rik, Dedd2, ENSMUSG00000108523, Zfp526, Gsk3a, Erf, Lipe, B3gnt8, B9d2, Tgfb1, Ccdc97, Hnrnpul1, Mia, Gm21983, Gm44641, Sertad3, Sertad1,
2310022A10Rik, Akt2, Zfp607b, Zfp607a, Fbl, ENSMUSG00000109015, Dyrk1b, Supt5, ENSMUSG00000077711, Zfp36, Gm44710, Ifnl3, Fbxo17, Mrps12, Sars2, Fam98c, ENSMUSG00000099098, Psmd8, Yif1b, 2200002D01Rik, Zfp790, Zfp383, Zfp74, ENSMUSG00000063623, Zfp568,
Gm26920, Zfp566, Capns1, Gm26810, E130208F15Rik, Sdhaf1, Lrfn3, Tyrobp, Hcst, Nfkbid, Zbtb32, Cox6b1, Gm17077, Lsr, Fam187b, Fxyd1, Gm10640, Gramd1a, Uba2, Pdcd2l, Gpi1, ENSMUSG00000078380, ENSMUSG00000108737, Garre1, Gm12774,
Lsm14a, ENSMUSG00000108732, Pepd, ENSMUSG00000093153, Cebpa, Gm45091, Slc7a10, Gm22203, Zfp939, ENSMUSG00000046372, 2610021A01Rik, Zfp788, Siglecf, Etfb, Etfbl, Cd33, Ceacam18, Ctu1, ENSMUSG00000108783, Klk13, Klk1b1, Klk1b11, Gm45135, Klk1b12-ps, Shank1,
Aspdh, Josd2, ENSMUSG00000108322, Emc10, Garin5a, Gm44646, Pold1, Nr1h2, 2310016G11Rik, Pnkp, Irf3, Bcl2l12, Rras, Rpl13a, Gm45713, Flt3l, Ppfia3, Mtag2, Gm45619, Lin7b, Snrnp70, Ftl1, ENSMUSG00000110350, Dhdh, Bcat2,
Fut2b, Dbp, Spaca4, ENSMUSG00000003271, ENSMUSG00000109602, Odad1, Gm45442, Nomo1, Saal1, ENSMUSG00000109624, Gm5331, Ldha, Gm45628, Tsg101, Uevld, Misfa, E2f8, Gm2788, ENSMUSG00000108950, Prmt3, E030018B13Rik, Gm32633, ENSMUSG00000108620, Pcsk6, Gm20684,
Snrpa1, Chsy1, Asb7, Lins1, ENSMUSG00000094854, Arrdc4, ENSMUSG00000109028, Gm28744, Gm44686, Chd2, Akap13, ENSMUSG00000087896, Gm26729, Isg20, Plin1, Arpin, Zfp710, Gm21057, Cib1, Gdpgp1, Ngrn, Rccd1, Fes, Blm, Crtc3,
Gm44899, Slc28a1, Whamm, ENSMUSG00000109194, Btbd1, Gm10160, Tm6sf1, Gm45014, Stard5, Gm16638, ENSMUSG00000085080, Gm39043, Tlnrd1, Abhd17c, ENSMUSG00000097016, ENSMUSG00000109341, Arnt2, Gm44933, Fah, Ctsc, E230029C05Rik, Gm44860, Picalm, 2310010J17Rik, Gm45223,
Ccdc83, Crebzf, Tmem126b, Ankrd42, Gm37008, Gm26981, ENSMUSG00000074024, Ddias, Prcp, Fam181b, ENSMUSG00000054061, Nars2, C230038L03Rik, Gab2, Usp35, Kctd21, Ndufc2, Ints4, Clns1a, Rsf1os2, Acer3, Tsku, ENSMUSG00000055446, Thap12, ENSMUSG00000086477,
Gm45187, Gm18943, Gm45591, Rps3, Snord15a, Arrb1, Slco2b1, ENSMUSG00000053360, Xrra1, Spcs2, ENSMUSG00000109002, Kcne3, Gm34821, Gm7067, Pgm2l1, Gm37716, Ucp2, Fam168a, Gm44545, P2ry6, P2ry2, ENSMUSG00000109171, Gm20476, Gm45548, ENSMUSG00000110195,
ENSMUSG00000110301, Clpb, Anapc15, ENSMUSG00000093388, Lamtor1, Tomt, Nup98, Rhog, Stim1, Rrm1, Or51a44-ps1, Trim30a, Trim30d, Or52ac1, Fhip1b, Gm45885, Rrp8, Ilk, Taf10, Or6a2, Ppfibp2, Akip1, Tmem41b, 1600010M07Rik, Sbf2,
Adm, Gm21123, B430319F04Rik, Ctr9, Parva, Bmal1, Btbd10, Far1, Copb1, Psma1, Cyp2r1, 1110004F10Rik, ENSMUSG00000087621, Xylt1, Smg1, 4930583K01Rik, Tmc5, Acsm5, Thumpd1, Lyrm1, Dcun1d3, Mettl9, ENSMUSG00000053358, ENSMUSG00000109036, Igsf6,
ENSMUSG00000053081, Usp31, Gga2, Ubfd1, Ears2, Gm44986, Gm44663, Cacng3, Rbbp6, ENSMUSG00000108452, Slc5a11, Arhgap17, Lcmt1, ENSMUSG00000088449, Gm4973, Il21r, Xpo6, Lat, Gm45141, Tufm, Atxn2l, Eif3c, Gm25579, Cln3, Apobr,
Bola2, Slx1b, ENSMUSG00000108382, Gm44855, Ypel3, ENSMUSG00000055323, Ppp4c, Tlcd3b, Ino80e, Hirip3, Tmem219, Kctd13, Pagr1a, Pagr1b, ENSMUSG00000064429, AI467606, Qprt, Mylpf, Dctpp1, Sephs2, Gm44729, Itgal, Zfp747l1, Zfp764l1, ENSMUSG00000074184,
Zfp689, B130055M24Rik, Prr14, Phkg2, Gm28198, Rnf40, Cfap119, Orai3, Hsd3b7, Zfp668, Kat8, Itgam, ENSMUSG00000108596, Itgax, Mir3103, Rgs10, Bag3, Sec23ip, Gm44672, Gm4259, Tacc2, Plekha1, ENSMUSG00000086108, Ikzf5, Bub3,
Oat, Lhpp, Zranb1, Fgfr2, Ctbp2, ENSMUSG00000110026, Gm45671, Edrf1, Uros, Bccip, Fank1, ENSMUSG00000093032, Dock1, Ptpre, 5830432E09Rik, Mgmt, Glrx3, 4930543N07Rik, Ppp2r2d, Mapk1ip1, Bnip3, Gm9358, Lrrc27, Stk32c, Gm45328,
Pwwp2b, ENSMUSG00000110115, Inpp5a, Cfap46, Gm16201, Mir202, ENSMUSG00000085354, Mir7686, Spef1l, Mir7062, Fuom, Bet1l, Ric8a, Gm45785, Sirt3, Psmd13, Ifitm3, Ifitm6, Pkp3, Sigirr, Hras, Lrrc56, Sct, B230206H07Rik, Taldo1,
Gatd1, Slc25a22, Rplp2, Cracr2b, Cd151, Gm10575, Ap2a2, Gm16982, Ifitm10, Ctsd, Tnni2, Mrpl23, Kcnq1ot1, Slc67a1, Nap1l4, Tnfrsf23, Nadsyn1, Mir6404, Gm14376, Fgf15, Tpcn2, Arhgef18, Mcoln1, Pnpla6, Gm44776,
Trappc5, Gm45231, Ccl25, Elavl1, Zfp958, Gm7461, Gm6410, Gm44910, ENSMUSG00000109056, Gm45076, Abhd13, Lig4, 9530052E02Rik, Irs2, ENSMUSG00000108847, Ing1, Gm45592, ENSMUSG00000109772, ENSMUSG00000088641, Mcf2l, ENSMUSG00000081951, F7, F10, Cul4a, Pcid2,
Lamp1, ENSMUSG00000110278, Rasa3, Cdc16, Upf3a, Champ1, Coprs, Fbxo25, Cln8, Gm37844, Agpat5, Xkr5, Defb37, Defb34, 6820431F20Rik, Vps36, Smim19, Slc20a2, Dkk4, Polb, Kat6a, Ido1, Adam3, Plekha2, ENSMUSG00000110148,
5430421F17Rik, Plpp5, Ddhd2, Gm17484, Lsm1, Bag4, ENSMUSG00000087981, ENSMUSG00000110345, Zfp703, Gm45371, Erlin2, Plpbp, ENSMUSG00000091154, Tti2, Snord13, ENSMUSG00000083588, Gsr, Gtf2e2, ENSMUSG00000049476, Rbpms, Leprotl1, Saraf, ENSMUSG00000109880, Gm45301, Gm16793,
Cldn23, 5430403N17Rik, Gm38414, Trmt9b, Tusc3, Slc7a2, B430010I23Rik, Pcm1, Asah1, Fat1, ENSMUSG00000110409, Cyp4v3, Gm45542, Gm45458, Snx25, Gm15634, Irf2, Gm16675, Rwdd4a, Trappc11, Ing2, ENSMUSG00000074357, Wwc2, Neil3, Hpgd,
Sap30, Galnt7, ENSMUSG00000110289, Mfap3l, ENSMUSG00000109930, Hpf1, Nek1, Msmo1, Tmem192, Gm45242, Marchf1, ENSMUSG00000086156, Tma16, Gm32568, Naf1, Slc18a1, Zfp930, Gm25661, Zfp868, Zfp869, Atp13a1, Zfp866, Lpar2, Gatad2a, Sugp1,
Mau2, Tm6sf2, Nr2c2ap, Borcs8, Rfxank, ENSMUSG00000079033, Tmem161a, Slc25a42, Armc6, Sugp2, Homer3, Cope, Ddx49, Upf1, Uba52, Ssbp4, Gm45546, Lrrc25, Gdf15, Pde4c, Rab3a, Mpv17l2, Mast3, Map1s, Myo9b,
Haus8, Nr2f6, Ankle1, Mrpl34, Dda1, Ano8, Mvb12a, Jak3, Zfp709, Gm16091, Cib3, Gm11034, Fam32a, Slc35e1, ENSMUSG00000097000, Nwd1, Large1, ENSMUSG00000079011, ENSMUSG00000110429, Hmox1, ENSMUSG00000099012, Gm45714, Slc10a7, Rbmxl1, Smad1,
Gm45602, Gm8077, Otud4, ENSMUSG00000094594, ENSMUSG00000109587, Gm9725, Usp38, Elmod2, Mgat4d, Scoc, Or10k2, Gm45823, Pkn1, Ddx39a, Prkaca, Misp3, Mir1199, Il27ra, ENSMUSG00000074215, Rfx1, C330011M18Rik, Gm37352, Mir27a, Mir24-2, Mir23a,
Gm26532, Mir3074-2, D8Ertd738e, Ier2, Gm50464, Lyl1, Nfix, Rad23a, Farsa, Syce2, Gcdh, Prdx2, Thsd8, ENSMUSG00000118643, Junb, Hook2, Tnpo2, Fbxw9, A230103J11Rik, Man2b1, ENSMUSG00000110386, Cks1brt, Dnaja2, Neto2, Mir8109,
Lonp2, Siah1a, ENSMUSG00000074178, N4bp1, ENSMUSG00000098434, Gm27168, ENSMUSG00000098684, Snx20, Chd9, Gm6658, Rbl2, Rpgrip1l, Fto, Lpcat2, ENSMUSG00000109669, Ces1g, Nudt21, Ogfod1, Bbs2, Mt1, ENSMUSG00000110524, Herpud1, Psme3ip1, Rspry1, Cx3cl1,
Gm7418, Katnb1, Cfap20, Cnot1, 4930513N10Rik, Cmtm3, Dync1li2, ENSMUSG00000110630, Ciao2b, Gm7208, Gm52979, ENSMUSG00000089748, Gm45725, ENSMUSG00000099465, Cbfb, Phaf1, B3gnt9, Tradd, Fbxl8, Hsf4, Elmo3, Slc9a5, Plekhg4, Zdhhc1, Atp6v0d1,
ENSMUSG00000104168, Gm5914, Agrp, Enkd1, 4933405L10Rik, Thap11, Edc4, Psmb10, Dpep2nb, Dus2, Ddx28, Slc7a6, Utp4, Chtf8, Derpc, Vps4a, Gm16208, Cog8, Nip7, Psmd7, Zfhx3, Txnl4b, Dhx38, Hp, Atxn1l,
Vac14, ENSMUSG00000080396, Fcsk, Ddx19a, Ddx19b, Aars1, Pdpr, ENSMUSG00000084808, Glg1, Wdr59, Znrf1, Bcar1, Adat1, Mon1b, Nudt7, 4933408N05Rik, Wwox, ENSMUSG00000090217, Gm15655, Gm45733, Cmc2, Cenpn, 1700030J22Rik, Bco1, Cmip,
Hsbp1, Osgin1, Necab2, Adad2, Meak7, Gm38379, 6430548M08Rik, Gse1, 1700016A09Rik, Gins2, ENSMUSG00000097773, Clmb, Gm26537, ENSMUSG00000104484, Map1lc3b, Gm20406, ENSMUSG00000110631, ENSMUSG00000097812, Zc3h18, Cyba, Mvd, Cdt1, Cbfa2t3, Gm10612, Acsf3,
Gm39271, Drc4, Gm29773, Mir1967, 2310022B05Rik, Disc1, ENSMUSG00000080516, Gm16237, Coa6, Gm26759, Gm31718, Tomm20, Rbm34, Pard3, Nrp1, Mir1903, Gm45746, Zfp1006, Casp4, Mmp12, Mmp27, Tmem123, Maml2, Phxr4, Gm17571,
Cep57, Fam76b, Sesn3, Cwc15, Kdm4d, ENSMUSG00000111540, ENSMUSG00000082564, Mre11a, Ankrd49, Med17, Taf1d, Smco4, Slc36a4, Chordc1, Zfp426, Fbxl12os, Gm48069, Fbxl12, Ubl5, Pin1, Dnmt1, S1pr2, Mrpl4, Gm47079, Raver1,
ENSMUSG00000086016, ENSMUSG00000111497, Kri1, Slc44a2, Gm39302, Ilf3, AB124611, Yipf2, Timm29, Smarca4, Ldlr, ENSMUSG00000097155, Spc24, Kank2, Swsap1, ENSMUSG00000111856, Acp5, 1810064F22Rik, Zfp809, Zfp599, Gm39307, Herpud2, Gm29642, Eepd1, Gm25861,
Gm25346, Jam3, Gm31497, ENSMUSG00000111771, Srpra, Foxred1, Rpusd4, Sir2l1, Cdon, Ddx25, Pus3, Pate1, Chek1, Stt3a, Gm26787, Gm47640, Robo4, Msantd2, Siae, Spa17, Or8g25-ps1, Or10d4b, Or10d4c, ENSMUSG00000111305, Or8g50,
Or8g54, Or8g37, Or8g2, ENSMUSG00000064791, ENSMUSG00000111167, Sc5d, Gm36435, ENSMUSG00000096114, Usp2, Nherf4, Gm48604, Hyou1, ENSMUSG00000111088, Slc37a4, Mir7085, Rps25, Trappc4, Gm47186, Gm47230, Gm3953, Phldb1, ENSMUSG00000111082, Ube4a, Mpzl2, Mir7086,
Tagln, Sik3, Bud13, Nxpe1-ps, Usp28, Zw10, ENSMUSG00000105991, Plet1, Pts, Gm47077, Sdhd, Timm8b, Pih1d2, Nkapd1, Dlat, Fdxacb1, Cfap68, Sik2, ENSMUSG00000099213, Cul5, Gm16124, Tnfaip8l3, Dmxl2, Idh3a, Skic8,
Ube2q2, Tmem266, Gm29322, Gm37842, Hmg20a, Peak1, Gm47175, Man2c1, Man2c1os, Prmt2ip, Ppcdc, Scamp5, Scamp2, Loxl1, 4930461G14Rik, Nptn, Adpgk, Tmem202, Hexa, Celf6, Pkm, Lrrc49, Uaca, ENSMUSG00000052143, Tle3,
ENSMUSG00000074256, Rplp1, Gm47262, Fem1b, Gm24526, Gm36033, Smad6, Lctl, Rpl4, Zwilch, ENSMUSG00000093239, Map2k1, Tipin, Rab11a, Parp16, ENSMUSG00000095738, Clpx, Slc51b, Gm17749, Rbpms2, Trip4, Ppib, Snx22, Ciao2a, Fbxl22,
Lactb, Tpm1, Vps13c, Rora, Anxa2, Bnip2, Gm28731, Gtf2a2, Myo1e, ENSMUSG00000094366, ENSMUSG00000111631, Aqp9, Rsl24d1, Atosa, Gnb5, ENSMUSG00000111348, Mapk6, 4933433G15Rik, Tinag, ENSMUSG00000098370, Gclc, Elovl5, Fbxo9, Cilk1, ENSMUSG00000111423,
Gsta5, Cgas, Slc17a5, Cox7a2, Senp6, Irak1bp1, Phip, Lca5, Tent5a, ENSMUSG00000103715, Me1, A330041J22Rik, ENSMUSG00000093074, Syncrip, ENSMUSG00000094179, ENSMUSG00000094263, Snhg5, Bcl2a1d, Gm37560, 9330159M07Rik, Gm26611, Bcl2a1b, Gm29094, Tmed3, Morf4l1,
Tbc1d2b, Plscr1, Plscr2, Plscr1l1, Dipk2a, Slc9a9, Gm37805, Gk5, Tfdp2, Pxylp1, Spsb4, Slc25a36, Nmnat3, ENSMUSG00000101452, Pik3cb, Mras, Armc8, Nck1, Slc35g2, Stag1, Pccb, Cep63, Anapc13, ENSMUSG00000099491, ENSMUSG00000065466,
Trf, Topbp1, Cdv3, Nphp3, Gm33054, Uba5, Acad11, Gm37563, Gm28548, Nudt16, Atp2c1, Ppm1m, Twf2, Alas1, Gm33564, Parp3, Tex264, Dcaf1, Rbm15b, Mapkapk3, Cish, Hemk1, Hyal1, Naa80, Hyal3,
Ifrd2, Gm16343, Sema3b, Mon1a, Actl11, Uba7, Gmppb, Dag1, Klhdc8b, Ccdc71, Qrich1, Impdh2, Ndufaf3, ENSMUSG00000103103, Mir191, Arih2, Slc25a20, Slc26a6, Pfkfb4, Gm38004, Shisa5, Ccdc51, Tma7, Camp, Map4,
Gm42432, Scap, Ptpn23, Setd2, Nradd, Mir8107, Ccdc12, Prss50, Als2cl, Tmie, Ltf, Gm43814, Ccrl2, Rp31-ps19, Mlh1, Epm2aip1, Clasp2, Fbxl2, Gpd1l, ENSMUSG00000098127, Stt3b, Cmc1, Gm17399, Gm33460, Golga4,
Vill, Plcd1, Myd88, Acaa1a, Acvr2b, Exog, Gorasp1, Ttc21a, Csrnp1, ENSMUSG00000111639, Cx3cr1, ENSMUSG00000111792, Slc25a38, Rpsa, Gm26448, Gm24044, ENSMUSG00000082356, Rpl14, 5830454E08Rik, Gm47062, ENSMUSG00000110730, Gm34425, Trak1, Gm47097, Ss18l2,
Gm47117, Gm39465, Mir8106, Abhd5, Gm47128, 9530059O14Rik, Gm47137, Gm47136, Tcaim, Gm47140, Zfp445, 1110059G10Rik, Kif15, Exosc7, Zdhhc3, Lars2, Gm47171, Lztfl1, ENSMUSG00000091661, Fyco1, Ccr1, ENSMUSG00000110834, 2010315B03Rik, Clcn5, Usp27x,
Gm14379, Flicr, Ppp1r3f, Prickle3, Plp2, Otud5, Wdr13, Tbc1d25, Ebp, Porcn, Rpgr, Mid1ip1, Bcor, Atp6ap2, 5730405O15Rik, 2010308F09Rik, Ddx3x, Cask, Kdm6a, Rp2, Rgn, Uba1, Cdk16, Syn1, Cfp,
Uxt, A230072C01Rik, Dock11, Slc25a43, Slc25a5, Gm14549, Nkrf, Zbtb33, C1galt1c1, Thoc2, Stag2, Gm37564, Apln, Sash3, Aifm1, Zfp280c, Rap2c, Gpc4, Phf6, 4933416I08Rik, AW822252, Rbmx, Tmem185a, Mamld1, Mtm1,
Vma21, Zfp92, Gm26726, L1cam, Renbp, Hcfc1, Irak1, Mir718, Mir5132, Flna, Emd, Gm14846, Fam3a, ENSMUSG00000082244, F8, Fundc2, Mtcp1, Brcc3, Cmc4, Dxz4, Prkx, ENSMUSG00000081573, Zfx, Eif2s3x, Klhl15,
Fam90a1b, Apoo, Heph, Snx12, Foxo4, Nono, Ogt, Hdac8, Pbdc1, Magt1, Atp7a, Tasl2, Apool, Nap1l3, Btk, Morf4l2, Rab9b, Slc25a53, Rnf128, Rbm41, Tsc22d3, Mid2, Alg13, Huwe1, Ribc1,
Smc1a, Ubqln2, Gm4997, Mbtps2, Gm15170, Sh3kbp1, Adgrg2, Nhs, Reps2, S100g, Rab9, ENSMUSG00000087677, Gm1720, Prps2, Gm15246, Mid1, G530011O06Rik, Uty, Ddx3y

Transcription factor: Vdr (vitamin D (1,25-dihydroxyvitamin D3) receptor)
